Aspidomorphus muelleri: curated Gene Ontology annotations
Source: UniProt-GOA
Evidence codes: ISS sequence or structural similarity

mitochondrial inner membrane (cellular component, GO:0005743)
- MT-CYB (Cytochrome b): located in, ISS
